THI2 (Thi2p)
Saccharomyces cerevisiae, TFLink, small- and large-scale evidence

Targets (712):
MET31, ADH1, VID24, CDS1, STE24, DSS4, ITR1, FCY1, ARN2, RPS18B, GRX1, FYV5, RPS7A, TOM7, TUM1, SRP21, MIR1, FEX2, MIT1, NOP53, THI6, BUD19, WSC2, MIP6, RPN14,
STE6, RPS18A, TDA7, TPM2, PDC1, LYS20, IPP1, RPL22B, RPL31B, NOP10, EMC5, PCF11, FAU1, SIM1, RPS19B, NOP4, LRP1, RPS28B, CRH1, SEC1, ZUO1, YKT6, USO1, ENO1, NPL3,
THR4, RPL37A, MRPL44, ANP1, RNR4, AGA1, ALG9, EMI1, HEK2, TUB1, GPI13, DLD2, SFT1, RSM27, RRD1, TOM6, RPL11A, RPL40A, ALG3, RPL32, RPL30, ELO3, POP5, KES1, TIM10,
NTF2, CTI6, RPS22A, ARO3, BUD16, LSM2, ACM1, RPL43B, PRY2, MIM1, RPS30A, MRP17, INN1, RPL4A, RLM1, ORT1, FRS2, COX13, ARC1, EPT1, PCL9, THI7, SSH1, SSB1, MRT4,
HXT6, GIS2, CIS3, RPL33B, FCY2, PGK1, PDC5, HSP150, HTA2, SAM1, NHP6A, AKR1, GON7, PDA1, RPL29, THI5, MPC1, PTR2, TAH1, LCL2, ERG3, RPL8A, PTP1, MET17, SCW11,
UPF3, GDT1, ERR3, CUP1-1, EBP2, TIM8, LAP2, BUD28, ZRT3, BNA7, SND2, ATP17, ERV2, RCF1, GAS3, NCB2, PFS1, SEC66, TSR3, MEK1, BOL3, BUL2, HTB1, YPC1, URA4,
RPL14A, LEU2, RPL22A, ALG14, TOA2, RPS27B, RPL16A, HTZ1, OST3, DAP1, SVS1, ERG26, PIR1, GPI16, DFR1, ZPR1, YSY6, ERG13, NAT5, SNL1, ALD3, ATP2, ATP15, RPL40B, SNC1,
PUS7, RPB11, NUP42, FYV7, HUB1, PHO5, RPL17B, RPL23B, PIN4, RPL42A, LAP3, RPL7B, SRB6, RRP1, YOR1, PRP3, PET9, PMT2, SSL1, KRI1, LYS4, TUB2, YNK1, RPA12, GRX2,
CSN9, RPL27A, GIM5, FPR1, AZR1, ATP18, FCY22, DSE2, FMP42, BAR1, SPO21, DUG1, RPS25A, ABP140, SUC2, ERG9, GUT1, TUB4, ABP1, RPL24A, SOL2, TRX1, CHS7, NOP8, RIB4,
SSS1, MRPL32, TDH2, PXR1, RDL1, SCS22, TRX2, OST4, HES1, TYS1, ERC1, THI21, RPL41B, WTM1, BAT1, RPB8, TAO3, VAN1, RPL19A, NOP15, LEU1, STE20, MRPL27, RPL27B, MRX7,
MATALPHA1, RPS23B, TMA7, HMF1, THI74, UBC9, TDA4, MDM10, FCF2, ISY1, PGI1, RPL24B, BUD21, ERR2, LYP1, FUS1, TIP41, ERD2, RPS1A, LYS1, ADH5, HHF1, GIM3, TDH1, ADY3,
RPS6B, VRG4, MRP21, RPS9A, APS2, VMA9, TIM13, RPL41A, TMA16, DSE1, HMRA1, ABM1, RRG7, CHA4, MRPL39, LAC1, THI22, MF(ALPHA)2, PRM1, SFM1, RPS10B, VBA4, THI72, CNL1, CMD1,
ECM1, SEC72, TDH3, ADH2, AHC2, SET6, SNZ2, RSA3, OLI1, TY1A-MR2, FLO5, RPS10A, SUI1, RIM1, MAK32, URA1, CYS3, SMT3, PHO3, PMA2, PES4, AIM7, GPI2, EFM1, RSM19,
RPL34B, GUK1, FUS3, DPL1, SDS3, LYS14, ALG8, ATG27, ATP20, CHD1, RPS31, YKE2, EMC4, RPS30B, TIP1, YCT1, EXG2, SNC2, MND1, VPS17, EOS1, MRPS16, MFA1, VTH1, CWC22,
YPT7, NKP2, GLY1, NTH2, RPL35B, ATP19, SNF7, PET111, TOS1, RPL26B, ARP2, RBL2, BET1, MRPL33, GIS1, TY1B-MR2, IMP2, NUP159, MRPL31, THI12, UTP11, CAB4, RPL36B, RPS23A, TOP3,
RPL19B, AIM20, BEM2, HXT7, RPL20A, FRT1, FBA1, RPS26A, SEC11, PGM2, RPS25B, SLM1, IGO1, AIM34, HHT1, EGD1, SBP1, MDM35, RPS22B, SPL2, RPS12, SNF5, LAS21, HNM1, LRS4,
PLB2, RPS11A, CCW14, LPX1, MID2, RPL28, RPN13, THI2, SMX2, RPS29A, HMS2, PHO2, RPL20B, HTA1, RPL12B, RPS27A, RPL33A, TIF1, MDH2, SSP120, THR1, PSF3, RCY1, STM1, RPS11B,
CAF20, RPS15, TIF11, INM2, URM1, POR1, ATX1, OYE3, SAG1, PPH3, SNZ3, SDH3, ILV6, HTB2, SAM2, PHM6, PYK2, RTT102, TAF9, FCY21, ERV15, SPC3, RPL31A, SDH5, SRL1,
CIN4, YBT1, SSZ1, CMP2, SPC2, LSM7, EXG1, KRE1, LTP1, ELM1, SPR1, COS12, ZRT1, RPL17A, TY3A-G, LEA1, UBC12, YAR1, RPS13, RPP0, COF1, CGR1, THI73, SMC4, APS1,
INO1, MET30, ATP8, DUS4, SDH4, RRP17, HOM3, NIS1, PBY1, PAA1, RPS26B, ELF1, CTR9, PGA2, RPS4B, PHO84, SSE2, OYE2, RPC10, SAF1, MSN2, TIM50, AMN1, BAT2, GPG1,
CCT6, MIX23, COX7, FUN26, SDH2, PUB1, POP8, SOD1, NFS1, SNX3, TOA1, DUT1, DIG1, RAD53, RPS16B, SLY41, RPS21B, DPS1, MF(ALPHA)1, MAK3, THI20, SNO2, GOT1, CHL4, RPL8B,
RPS19A, RPL36A, UTH1, DIC1, MAK31, PSR1, RPS17A, MMS2, SPO20, ACO1, GND1, LSM3, GPI15, SSU1, RSM23, PRP21, RPS17B, RPS0A, TSR2, SUN4, VPS25, OXA1, ECM4, SHU2, ENV11,
FYV12, MRPL37, COX8, YPT6, FLC1, HOL1, ZEO1, NHP2, RPS21A, RDS2, NOP16, NRD1, MSA2, SED1, ACB1, THI3, VPS21, MNN1, RPS6A, RPL35A, OAC1, CYT1, RPB10, OST2, HMLALPHA1,
MDL2, RML2, FCF1, RPS3, AFT1, UBP7, HXT2, ALB1, PET18, CAB1, TIM12, SLG1, SBH2, MRPL6, TRM5, OCA2, RPL9A, ILV1, POC4, NAP1, TFG2, ARN1, ADH3, GPI19, RPL11B,
RPL14B, POP6, HEM1, SDO1, STE3, CUP1-2, ORC6, HIS6, MIC12, KRE6, TNA1, TCD1, CDC31, RTC6, RPL37B, RPL23A, CMC1, COX17, RIM101, SDS23, SNO3, RPB9, RET3, MIC19, RPL7A,
BGL2, TEF4, LSM6, MCK1, TEF1, ERR1, LSM5, FAA1, SDH8, AIM4, IMG2, NUP49, SCW4, HSP10, RPL38, SWS2, CYS4, VMA7, STE18, YPI1, NRT1, ALT1, PMT3, IOC4, AAP1,
PMT4, SAD1, COX12, MRPL4, GAS2, ALD5, ARG3, AGA2, RPL43A, ECM15, RDL2, THI11, FMP27, MED11, LYS21, RRT14, THI4, RPL42B, SPT4, TIP20, TIM11, CAM1, ATG17, RPS1B, MRP10,
RPP1A, IXR1, THI13, OSW1, SAH1, GPX2, HNT3, CTK3, RPS24B, RPL4B, AUR1, CAX4, RPL25, FRS1, SRP40, SMD3, STE2, IMD4, SMD2, IMP2', CTS1, FRQ1, PIR3, DMA1, RUB1,
MCT1, RPL26A, LDB18, TVP18, MRPS18, EMC6, RPS29B, ERG4, FIT2, ENO2, TIF3, ISU2
